Organism: Schizosaccharomyces pombe
Source: PomBase single-locus phenotype annotations

Genes whose perturbation gives this phenotype (6):
- fim1 (fimbrin): fim1+ (wild_type, Overexpression, microscopy) PMID:11294907
- mal3 (microtubule-binding protein Mal3): mal3delta (deletion, microscopy) PMID:23051734
- myo1 (myosin I myo1): myo1-S361A (amino_acid_mutation, Not assayed or wild type, microscopy) PMID:19808887; myo1-S361D (amino_acid_mutation, Not assayed or wild type, microscopy) PMID:19808887
- myo51 (myosin type V): myo51delta (deletion, microscopy) PMID:23051734
- pfd5 (prefoldin subunit 5): pfd5delta (deletion, microscopy) PMID:11683500
- sec8 (exocyst complex subunit Exo4): sec8-1 (partial_amino_acid_deletion, Not assayed or wild type, microscopy) PMID:22891673

Further genes annotated to more specific terms (1):
erg25

Phenotype: normal actin cable morphology
A physical cellular phenotype observed in the vegetative growth phase of the life cycle in which the size, shape, and structure of actin cables are normal (i.e. indistinguishable from wild type).
Identifier: FYPO:0002487
Synonyms: normal actin cable morphology during vegetative growth; normal formin-nucleated actin cable morphology
Parent terms: is a normal subcellular component during vegetative growth
Child terms with annotated genes: normal actin cable morphology during mitotic interphase (1)
